Set: Abnormal Social Recognition MP:0020396
Species: Mus musculus
Database: Enrichr library MGI Mammalian Phenotype Level 4 2024
Set type: genes associated with a phenotype
Resource: http://www.informatics.jax.org/

Genes (9):
- Shank3 (SH3 and multiple ankyrin repeat domains 3)
- Slc9a9 (solute carrier family 9 (sodium/hydrogen exchanger), member 9)
- Pcm1 (pericentriolar material 1)
- Wdr45 (WD repeat domain 45)
- Src (src proto-oncogene, non-receptor tyrosine kinase)
- Pcdh9 (protocadherin 9)
- Cmya5 (cardiomyopathy associated 5)
- Trappc9 (trafficking protein particle complex 9)
- Phf6 (PHD finger protein 6)
